Phenotype: abnormal proximal tubule
Species: Xenopus laevis
Database: Xenbase phenotype annotations
Description: Abnormality of proximal tubule.
Identifier: XPO:0101015
Synonyms: abnormality of proximal tubule

Genes whose perturbation gives this phenotype (4):
- dnmbp.L (dynamin binding protein L homeolog): morpholino injection PMID:30863317; CRISPR PMID:30863317
- dnmbp.S (dynamin binding protein S homeolog): morpholino injection PMID:30863317; CRISPR PMID:30863317
- pax2.L (paired box 2 L homeolog): morpholino injection PMID:25446030
- pax2.S (paired box 2 S homeolog): morpholino injection PMID:25446030
